Gene list: regulation of eye photoreceptor cell development (GO:0042478)
Species: Drosophila melanogaster
Database: FlyEnrichr library GO Biological Process 2018
Set type: genes annotated to a Gene Ontology biological process

Genes (9):
- neur (neuralized)
- PDZ-GEF (PDZ domain-containing guanine nucleotide exchange factor)
- csw (corkscrew)
- pAbp (poly(A) binding protein)
- Nct (Nicastrin)
- Mbs (Myosin binding subunit)
- tinc (tincar)
- Dlip3 (Dorsal interacting protein 3)
- sty (sprouty)
